Set: Bromazepam
Species: Homo sapiens
Database: Harmonizome dataset HMDB Metabolites of Enzymes
Link: http://www.hmdb.ca/metabolites/HMDB15511
Set type: metabolite
Association: protein-metabolite associations by manual literature curation
Measurement: association by literature curation

Genes (23):
- GABRG1 (gamma-aminobutyric acid type A receptor subunit gamma1)
- GABRA1 (gamma-aminobutyric acid type A receptor subunit alpha1)
- GABRB3 (gamma-aminobutyric acid type A receptor subunit beta3)
- GABRA3 (gamma-aminobutyric acid type A receptor subunit alpha3)
- CYP2C19 (cytochrome P450 family 2 subfamily C member 19)
- GABRA4 (gamma-aminobutyric acid type A receptor subunit alpha4)
- GABRG2 (gamma-aminobutyric acid type A receptor subunit gamma2)
- CYP2E1 (cytochrome P450 family 2 subfamily E member 1)
- CYP3A4 (cytochrome P450 family 3 subfamily A member 4)
- GABRR2 (gamma-aminobutyric acid type A receptor subunit rho2)
- GABRB1 (gamma-aminobutyric acid type A receptor subunit beta1)
- GABRR3 (gamma-aminobutyric acid type A receptor subunit rho3)
- GABRA6 (gamma-aminobutyric acid type A receptor subunit alpha6)
- GABRA5 (gamma-aminobutyric acid type A receptor subunit alpha5)
- GABRE (gamma-aminobutyric acid type A receptor subunit epsilon)
- CYP1A2 (cytochrome P450 family 1 subfamily A member 2)
- GABRA2 (gamma-aminobutyric acid type A receptor subunit alpha2)
- GABRB2 (gamma-aminobutyric acid type A receptor subunit beta2)
- GABRR1 (gamma-aminobutyric acid type A receptor subunit rho1)
- GABRP (gamma-aminobutyric acid type A receptor subunit pi)
- GABRG3 (gamma-aminobutyric acid type A receptor subunit gamma3)
- GABRQ (gamma-aminobutyric acid type A receptor subunit theta)
- GABRD (gamma-aminobutyric acid type A receptor subunit delta)
